rRNA metabolic process
Drosophila melanogaster, Gene Ontology annotations

The chemical reactions and pathways involving rRNA, ribosomal RNA, a structural constituent of ribosomes.

Identifier: GO:0016072
Synonyms: rRNA metabolism
Parent terms: is a RNA metabolic process
Child terms with annotated genes: rRNA processing (171); rRNA transcription (21); rRNA catabolic process (7)
Aspect: biological process
Evidence codes: IEA electronic annotation; IMP mutant phenotype

Genes annotated directly (3):
- l(2)k09022 (lethal (2) k09022): acts upstream of, IMP PMID:38225354
- l(1)G0020 (lethal (1) G0020): involved in, IEA
- Myc (Myc): acts upstream of, IMP PMID:38225354

Further genes annotated to more specific terms (194):
Aatf ais Bka brat bys CG10903 CG10909 CG10993 CG11030 CG11109 CG11123 CG11417 CG11583 CG11837 CG11858 CG11920 CG11980 CG12128 CG12288 CG12301 CG12325 CG12499 CG12608 CG12863 CG12877
CG12909 CG13097 CG14100 CG14543 CG1463 CG14683 CG14805 CG1542 CG15916 CG1671 CG16753 CG17652 CG1785 CG1789 CG18178 CG2260 CG2875 CG2972 CG3008 CG30349 CG3071 CG32075 CG32344 CG32409 CG32706
CG32708 CG33217 CG3527 CG3735 CG3817 CG40813 CG41562 CG42588 CG4338 CG4364 CG4554 CG4866 CG5033 CG5645 CG5800 CG6686 CG6712 CG6724 CG6833 CG6999 CG7099 CG7246 CG7275 CG7728 CG8064
CG8204 CG8414 CG8461 CG8545 CG8939 CG8950 CG9107 CG9123 CG9300 CG9344 CG9630 CG9799 Csl4 dbe Dbp45A Dis3 drosha eIF6 Fib Gar1 hoip Ip259 kz l(2)34Fd l(2)37Cd
l(2)k09848 l(3)07882 l(3)72Dn LTV1 Mat89Ba Mettl5 Mpp6 Mrm2 Mtr3 Mtr4 mtTFB1 mtTFB2 nclb NHP2 Nnp-1 Noc1 Non3 Nop10 nop5 Nop56 Nop60B Nopp140 Nsun2 Nsun5 pcm
pit Pof Polr1A Polr1B Polr1C Polr1D Polr1E Polr1F Polr1H Polr2E Polr2F Polr2H Polr2K Polr2L Pop1 Pop4 Pop5 ppan prage pths Rbm13 Rexo5 RIOK1 RIOK2 Rlb1
RluA-1 RluA-2 RNaseMRP:RNA RpL35 RpL37-1 RpL37-2 RpL7 RpL7-like RpL7A RpLP0-like Rpp20 RpS13 RpS16 RpS19a RpS19b RpS21 RpS27 RpS28-like RpS28a RpS28b RpS7 Rrp4 Rrp40 Rrp42 Rrp45
Rrp46 Rrp47 Rrp5 Rrp6 Rtc1 rump Sas10 Ski6 snoRNA:Me18S-C1968 snoRNA:Psi28S-1153 Snp TAF1B TAF1C-like Tif-IA Trmt112 Tsr1 U3-55K udd wcd
